Organism: Homo sapiens
Source: Harmonizome dataset OMIM Gene-Disease Associations
Set type: phenotype
Association: gene-phenotype associations by literature evidence for phenotype-causing gene mutations
Measurement: association by literature curation

Genes (7):
- CD82 (CD82 molecule)
- CDH1 (cadherin 1)
- MXI1 (MAX interactor 1, dimerization protein)
- AR (androgen receptor)
- PCAP (predisposing for prostate cancer)
- ZFHX3 (zinc finger homeobox 3)
- HPC6 (Prostate cancer, susceptibility to)

Gene list: {prostate cancer, susceptibility to}
Link: http://www.omim.org/entry/176807
